Organism: Homo sapiens
Source: Rat Genome Database disease ontology annotations
Evidence codes: IAGP association of genotype and phenotype

Genes annotated directly (1):
- IL2RB (interleukin 2 receptor subunit beta): IAGP from ClinVar; IAGP from OMIM; IAGP from ClinVar PMID:25741868; 1 more

Disease: immunodeficiency 63
A T cell and NK cell immunodeficiency characterized by increased numbers but impaired differentiation of NK cells, T cell abnormalities, recurrent infections, and abnormal immune pathway activation resulting in lymphoid proliferation, dermatitis, enteropathy, and hypergammaglobulinemia that has material basis in homozygous or compound heterozygous mutation in the IL2RB gene on chromosome 22q12.3.
Identifier: DOID:0111997
Synonyms: CD122 deficiency; IL2RB deficiency; IL2RB-RELATED CONDITION; IMD63; Immunodeficiency 63 with Lymphoproliferation and Autoimmunity; interleukin 2 receptor, beta, deficiency of
Parent terms: is a autosomal recessive disease; is a T cell and NK cell immunodeficiency
